# urinary bladder hypoplasia

Organism: Mus musculus
Source: Mouse Genome Informatics, Mammalian Phenotype annotations of single-gene genotypes

decrease in the number of normal cells in normal arrangement in the urinary bladder, typically resulting in decreased size

Genes whose perturbation gives this phenotype (6):
- Chtop (chromatin target of PRMT1): Chtop<tm1a(EUCOMM)Wtsi>/Chtop<tm1a(EUCOMM)Wtsi>
- Dh (dominant hemimelia): Dh/Dh
- Hoxa13 (homeobox A13): Hoxa13<Hd>/Hoxa13<Hd> PMID:10569982
- Ltap1 (lipid transport auxiliary protein 1): 4933434E20Rik<tm1a(EUCOMM)Wtsi>/4933434E20Rik<tm1a(EUCOMM)Wtsi>
- Maz (MYC-associated zinc finger protein (purine-binding transcription factor)): Maz<em#Mhll>/Maz<+> PMID:29432158
- Sh3pxd2a (SH3 and PX domains 2A): Sh3pxd2a<tm1b(EUCOMM)Wtsi>/Sh3pxd2a<tm1b(EUCOMM)Wtsi>

Identifier: MP:0003617
Synonyms: cystis urinaria hypoplasia; hypoplastic urinary bladder; urocyst hypoplasia; urocystis hypoplasia; vesica hypoplasia; vesica urinaria hypoplasia
Parent terms: is a abnormal urinary bladder morphology
